Organism: Homo sapiens
Source: Harmonizome dataset HMDB Metabolites of Enzymes
Set type: metabolite
Association: protein-metabolite associations by manual literature curation
Measurement: association by literature curation

Genes (34):
APOA1, APOA4, APOA5, APOB, APOC3, APOE, CD36, CEL, CES1, CETP, CPT1A, CPT1B, CPT2, DGAT1, DGAT2, LIPA, LIPC, LIPE, LIPF, LIPG, LPL, MGLL, MOGAT1, MOGAT2, MOGAT3,
MTTP, P4HB, PLB1, PNLIP, PNLIPRP1, PNLIPRP2, PNPLA3, PNPLA4, SLC27A1

Gene set: TG(18:3(9Z,12Z,15Z)/18:3(6Z,9Z,12Z)/o-18:0)
Link: http://www.hmdb.ca/metabolites/HMDB55266
